JAK pathway signal transduction adaptor activity
Rattus norvegicus, Gene Ontology annotations

The binding activity of a molecule that brings together two molecules of the JAK signal transduction pathway, permitting them to function in a coordinated way.

Identifier: GO:0008269
Parent terms: is a signaling adaptor activity
Aspect: molecular function
Evidence codes: ISO sequence orthology

Genes annotated directly (1):
- Ifnar1 (interferon alpha and beta receptor subunit 1): enables, ISO
